Organism: Homo sapiens
Source: miEAA, NPInter mature

microRNAs (1):
- hsa-miR-106a-3p

microRNA set: RP11-791M20.1
